Organism: Aspergillus nidulans FGSC A4
Source: Gene Ontology annotations
Aspect: molecular function
Evidence codes: IBA biological aspect of ancestor

Genes annotated directly (1):
- ANIA_10829 (uncharacterized protein): enables, IBA

Further genes annotated to more specific terms (2):
- ANIA_00745 (rRNA 2'-O-methyltransferase fibrillarin family protein)
- ANIA_03038 (rRNA 2'-O-methyltransferase fibrillarin-like protein)

GO term: protein-glutamine N-methyltransferase activity
Catalysis of the reaction: L-glutaminyl-[protein] + S-adenosyl-L-methionine = N(5)-methyl-L-glutaminyl-[protein] + S-adenosyl-L-homocysteine + H+.
Identifier: GO:0036009
Synonyms: protein glutamine N-methylase activity; protein glutamine N-methyltransferase activity
Parent terms: is a N-methyltransferase activity; is a protein methyltransferase activity; is a S-adenosylmethionine-dependent methyltransferase activity
Child terms with annotated genes: histone H2AQ104 methyltransferase activity (2)
